ARNT (aryl hydrocarbon receptor nuclear translocator)
Homo sapiens, ChEA3 tissue library, prostate

Content: genes co-expressed with the factor in samples of this tissue

Co-expressed genes (300):
SNX27, SETDB1, ARHGEF11, ADAR, AL365181.1, RIT1, LYSMD1, RP4-728D4.3, SLC27A3, LENEP, HCN3, CTD-2547L16.3, SNHG28, SH2D2A, CELF3, CTBP2P8, THEM5, GATAD2B, AGO4, RP11-603J24.7, RP11-759F5.1, RPL7AP15, RP11-216N14.7, AIM2, ELMOD1,
C1orf56, MINDY1, DENND4B, RP11-101O6.2, PRUNE1, RP11-175P13.3, CTC-539A10.7, BCAS2P2, SLAMF8, POU5F1P4, C2CD4D, VSIG8, LRRC71, ANXA9, FCER1A, TIPE2, ST8SIA6, CDC42SE1, CDNF, RP4-717I23.2, RP11-216N14.5, MIOX, RP11-475E11.2, ZNF687, UBE2L5,
RP5-849H19.2, RPL26P9, RP4-593M8.1, RPRD2, RP11-363H12.1, NTRK1, RP11-403I13.10, FCRL3, SEMA6C, RP11-430H12.2, RPS3AP12, FCRL6, RP1-21O18.3, PBXIP1, UBQLN4P1, FOXI3, AL138479.3, HSPE1P25, TMCO2, KRT17P7, RP11-347J14.4, CFAP45, GRID1, CD1C, MRPL53P1,
RP11-272L13.4, AQP10, PFN1P8, MROH7-TTC4, FABP2, KRT17P5, TRIM46, LINGO4, YY1AP1, UBE2D3P3, RIMS3, RP11-430G17.1, DBIL5P2, FCRL1, FCGR1A, CD1D, TUBBP10, H2BC20P, RP11-182I10.2, RP5-1198O20.5, TSACC, GAPDHP32, RPL5P4, RPS13P2, CYCSP52,
FCGR1CP, APOC1P1, RXFP4, RP11-82K18.2, PRR27, ABC13-48559800H2.1, S100A5, SYCP1, VPS45, HSD3BP4, DNAJB7, VHLL, AL365202.1, RP5-1065J22.2, CD1B, SNTN, AL049794.1, AKR1B10P2, INSRR, RP11-190A12.7, RP11-569G9.7, TNFRSF1B, TMPRSS11BNL, HORMAD1, HMGB3P9,
RP11-272L13.2, RP11-558F24.2, TDRKH, RPL39P6, RP4-620F22.3, ETV3L, KIF19, PADI4, MTX1LP, MAP2K4P1, AC243756.1, PADI6, TTC24, FGR, MT2P1, RP11-540D14.8, AL360294.1, CA14, CSF3R, VRTN, ETV3, COX6CP13, MNDA, UTS2, PRAMEF1,
RAD1P2, EEIG2, MIER1, KRT8P45, RP11-413E1.2, ZDHHC18, OR10J2P, RP4-604A21.1, CTSS, RP11-451O13.1, SPACA7, RP1-228H13.2, RP11-428G5.7, CRTC2, SDHDP6, GAD2, CYCSP51, TCF24, TMPRSS12, THEMIS2, YTHDF2P1, TNFSF11, DPPA2, MPTX1, CLLU1,
RP5-892F13.2, CD1A, RP11-666A1.7, RP5-1118D24.2, HMGN1P5, BLACE, RP5-1053E7.3, RP5-908D6.1, CHIAP1, S100A9, RP11-235D19.2, RP11-346I3.2, DNAH10OS, NRBF2P3, INKA2, RP11-404O13.4, HTR3B, C2orf80, ODCP, CLCA3P, GNAT2, CXXC1P1, SMAP2, GARIN2, NPM1P39,
RP11-124D2.7, PI4KB, KRT18P59, SLC2A3P2, AC242988.1, PTAFR, RPL21P135, MSTO2P, GDPD2, RP11-175B9.3, RP3-477M7.5, CYP7A1, RP11-382D8.5, S100A7A, CD53, SLC25A44, DCST1, RPL12P14, SLC2A14, TCL1A, PRPF3, AP006285.1, AP006285.2, BNIP3P37, RAX2,
ANKRD55, TSPAN2, CH17-270A2.2, SV2A, TLCD3B, PYHIN1, IGHVII-28-2, CFAP52, BCL9, TMEM221, IMPG2, SLAMF6, PMF1-BGLAP, MTMR11, CIMIP5, POGZ, CIMAP2, PANO1, FCRL2, PLEKHO1, RP11-334A14.2, VN1R2, RP11-492D6.3, AK7, TBX19,
RP11-458I7.1, RP4-789D17.4, RP11-460G11.2, RP3-476K8.4, PGA3, RP11-182I10.1, LIX1L, XCR1, TDRD10, HSPD1P6, EFHB, HAPLN2, SHE, FNDC7, NAP1L4P1, AC241377.1, SRGAP2C, SYT11, RP11-201O14.1, PSMD8P1, PINLYP, FTH1P22, RP11-77H9.1, S100A8, AC009977.1,
RP11-597G23.1, ARHGEF2, FLT4, RP11-44F14.1, SIGLEC16, PADI2, NR0B2, PEAR1, ODAD2, CD5L, TSEN15P2, PTPN7, CD160, BNIPL, FCGR1BP, GLRA3, TERB2, NADK, OTUD6A, WNT9B, SEC63P1, CD52, MEF2D, KCNAB2, ATP1B4
